Disease: Motor retardation
Species: Homo sapiens
Database: DisGeNET, all sources
UMLS: C0424230
Class: Finding

Score 0.3 or more (9):
ABAT, MECP2, SYT14, CRH, ERCC6, FOLR1, RPS6KA3, VDAC1, HACE1

Score 0.1 to 0.3 (89):
- ACY1 (aminoacylase 1)
- BCS1L (BCS1 ubiquinol-cytochrome c reductase complex chaperone)
- BMP4 (bone morphogenetic protein 4)
- COX7B (cytochrome c oxidase subunit 7B)
- COX10 (cytochrome c oxidase assembly factor heme A:farnesyltransferase COX10)
- COX15 (cytochrome c oxidase assembly factor COX15)
- DDX11 (DEAD/H-box helicase 11)
- DLAT (dihydrolipoamide S-acetyltransferase)
- ERCC2 (ERCC excision repair 2, TFIIH core complex helicase subunit)
- ERCC3 (ERCC excision repair 3, TFIIH core complex helicase subunit)
- FANCE (FA complementation group E)
- FGFR1 (fibroblast growth factor receptor 1)
- GABRA1 (gamma-aminobutyric acid type A receptor subunit alpha1)
- GABRG2 (gamma-aminobutyric acid type A receptor subunit gamma2)
- GBA1 (glucosylceramidase beta 1)
- GCH1 (GTP cyclohydrolase 1)
- GK (glycerol kinase)
- GTF2E2 (general transcription factor IIE subunit 2)
- LAMB1 (laminin subunit beta 1)
- LAMB2 (laminin subunit beta 2)
- MEIS2 (Meis homeobox 2)
- MVK (mevalonate kinase)
- PC (pyruvate carboxylase)
- PCCA (propionyl-CoA carboxylase subunit alpha)
- PCCB (propionyl-CoA carboxylase subunit beta)
- PDHA1 (pyruvate dehydrogenase E1 subunit alpha 1)
- PEX1 (peroxisomal biogenesis factor 1)
- PMM2 (phosphomannomutase 2)
- PTS (6-pyruvoyltetrahydropterin synthase)
- ALDH18A1 (aldehyde dehydrogenase 18 family member A1)
- QDPR (quinoid dihydropteridine reductase)
- SCN1A (sodium voltage-gated channel alpha subunit 1)
- SCN1B (sodium voltage-gated channel beta subunit 1)
- SCN2A (sodium voltage-gated channel alpha subunit 2)
- SCN9A (sodium voltage-gated channel alpha subunit 9)
- SDHA (succinate dehydrogenase complex flavoprotein subunit A)
- SMPD1 (sphingomyelin phosphodiesterase 1)
- STXBP1 (syntaxin binding protein 1)
- SURF1 (SURF1 cytochrome c oxidase assembly factor)
- VLDLR (very low density lipoprotein receptor)
- VRK1 (VRK serine/threonine kinase 1)
- RNF113A (ring finger protein 113A)
- ALDH5A1 (aldehyde dehydrogenase 5 family member A1)
- TNFRSF11A (TNF receptor superfamily member 11a)
- HESX1 (HESX homeobox 1)
- KYNU (kynureninase)
- AIFM1 (apoptosis inducing factor mitochondria associated 1)
- SLC33A1 (solute carrier family 33 member 1)
- MPDU1 (mannose-P-dolichol utilization defect 1)
- LRPPRC (leucine rich pentatricopeptide repeat containing)
- SLC25A15 (solute carrier family 25 member 15)
- ALG3 (ALG3 alpha-1,3- mannosyltransferase)
- CD96 (CD96 molecule)
- MAN1B1 (mannosidase alpha class 1B member 1)
- RPIA (ribose 5-phosphate isomerase A)
- EMC1 (ER membrane protein complex subunit 1)
- KAT6B (lysine acetyltransferase 6B)
- TINF2 (TERF1 interacting nuclear factor 2)
- NFU1 (NFU1 iron-sulfur cluster scaffold)
- ALG6 (ALG6 alpha-1,3-glucosyltransferase)
- PSAT1 (phosphoserine aminotransferase 1)
- RDH11 (retinol dehydrogenase 11)
- RNF125 (ring finger protein 125)
- TMEM70 (transmembrane protein 70)
- PIGV (phosphatidylinositol glycan anchor biosynthesis class V)
- ALG1 (ALG1 chitobiosyldiphosphodolichol beta-mannosyltransferase)
- TWNK (twinkle mtDNA helicase)
- MCCC1 (methylcrotonyl-CoA carboxylase subunit 1)
- MRPS22 (mitochondrial ribosomal protein S22)
- TBC1D24 (TBC1 domain family member 24)
- PCDH19 (protocadherin 19)
- DOCK6 (dedicator of cytokinesis 6)
- EPG5 (ectopic P-granules 5 autophagy tethering factor)
- MCCC2 (methylcrotonyl-CoA carboxylase subunit 2)
- SIL1 (SIL1 nucleotide exchange factor)
- ALG8 (ALG8 alpha-1,3-glucosyltransferase)
- ALG12 (ALG12 alpha-1,6-mannosyltransferase)
- ALG13 (ALG13 UDP-N-acetylglucosaminyltransferase subunit)
- POMK (protein O-mannose kinase)
- SERAC1 (serine active site containing 1)
- ATCAY (ATCAY kinesin light chain interacting caytaxin)
- TMEM67 (transmembrane protein 67)
- MTRFR (mitochondrial translation release factor in rescue)
- ATPAF2 (ATP synthase mitochondrial F1 complex assembly factor 2)
- RFT1 (RFT1 glycolipid translocator homolog)
- MPLKIP (M-phase specific PLK1 interacting protein)
- NALCN (sodium leak channel, non-selective)
- GTF2H5 (general transcription factor IIH subunit 5)
- ALG11 (ALG11 alpha-1,2-mannosyltransferase)
